Term: calcium metabolism disease
Species: Homo sapiens
Database: DISEASES (Jensen lab), knowledge channel; confidence from 1 to 5
Description: Disorders in the processing of calcium in the body: its absorption, transport, storage, and utilization.
Identifier: DOID:10575
Synonyms: calcium metabolism disorder; calcium metabolism disorders
Parent terms: is a mineral metabolism disease
Child terms with annotated genes: rickets (2); hypercalcemia (1); calcinosis (17); Hypocalcemia (2)

Genes annotated directly (3):
- GALNT3 (polypeptide N-acetylgalactosaminyltransferase 3): confidence 5, MedlinePlus
- FGF23 (fibroblast growth factor 23): confidence 5, MedlinePlus
- KL (klotho): confidence 5, MedlinePlus

Further genes annotated to more specific terms (18):
ABCC6, ADAR, CASR, CYP27B1, CYP2R1, ENPP1, GNA11, IFIH1, LBR, LSM11, PIK3R1, RNASEH2A, RNASEH2B, RNASEH2C, SAMHD1, SLC34A2, TREX1, U7
